hsa-miR-196a-5p (part 2 of 3)
Homo sapiens, DIANA-TarBase v9

Targets supported by HITS-CLIP, continued:
C12orf43, DNAAF5, ZHX1, LBH, HPDL, ZFP14, PLAT, SMARCD2, TMEM143, DLG1, PDE1C, MPHOSPH10, TIMP3, SF3B4, EIPR1, PHF2, PALS2, PTHLH, BMPER, REPS1, PCDHB13, CWF19L1, COL8A1, SLC2A6, RAMP1,
KCNT2, SAP30, TRMT1L, CBLB, TMEM267, RBM27-POU4F3, NADK2, SMCHD1, ENSG00000260914, WIPF1, ZMPSTE24, TLE1, DHX33, TUG1, HPS3, ZCCHC17, DUSP10, PIGV, CCPG1, TOB1, EDN3, BLTP3B, SURF1, COL4A5, FNDC1,
TRIM66, ACO1, C6orf120, HTD2, PLA2G15, RAB33B, TRIM34, RMDN1, NHLRC1, TCFL5, TACC2, LRIG1, TUBD1, OLR1, GPR157, RAB9A, SAPCD2, AP4E1, CHD1L, TM9SF1, ASPHD2, PTCHD1, PLEKHH1, UXS1, CDH4,
TAPT1, PCDHA2, NFX1, EXOSC1, PPP1R2, NCBP3, SRD5A3, CAVIN1, XKR7, CETP, SLC22A17, ENSG00000282034, TRPC4, RPS6KB1, DYNC2I1, DDX20, GFRA1, KCNJ3, SESTD1, OPTN, ENSG00000290149, TOM1L2, TXNDC16, ADAMTS19, C1orf21,
FOXQ1, DIP2C, ENSG00000286239, C1S, CADPS2, UBE2B, NHEJ1, WDR35, SCAPER, SYT12, CGRRF1, HACD1, ABCC11, UBXN4, TUBGCP6, FAM133B, RRP8, PLXDC2, MAPDA, MAPRE2, RYR2, ACTN2, THNSL1, PITPNM3, APRT,
PDE4DIP, KCNH5, FAT4, ENSG00000272822, RCAN2, SAFB, RGS17, AKIRIN1, CDYL2, ST6GALNAC5, SLC17A5, APOL2, TRAF3IP2, NANS, MRGPRF, LRP2, ERAP2, PRDX2, XRCC4, RARA, CDH13, CEP152, PPP2R2B, DNAJC14, MUC6,
KNTC1, ENSG00000273217, FAM89A, GPC4, METTL9, BYSL, CEP170, CHGB, NKPD1, CCDC171, ALOXE3, SYNPO2, DTWD2, SPOCK1, TMEM201, PRR11, ENSG00000258466, TMX4, URGCP-MRPS24, MICOS13, SPART, EPB41L3, SARS2, RANBP2, CTNND2,
CRISP3, COBLL1, ATXN7, KCTD3, PECR, ZNF236, ENSG00000283765, DOCK2, ANKZF1, IDO1, TFAM, UBE2D1, ENSG00000255872, ARHGEF38, TMEM144, ANO4, TMEM44, AASS, PDGFRB, MAP3K10, ENSG00000289758, SDC2, TOLLIP, GTF2E2, COL5A2,
H3C13, LSAMP, IGSF3, ENSG00000260342, ENSG00000285982, KCNRG, WASHC2A, MPND, SGK3, ENSG00000259522, DECR2, TVP23B, GNG10, PLCD1, P2RY11, RHOT1, SHD, CFB, A1CF, NAAA, CPB1, TPTEP2-CSNK1E, FAM162A, C17orf58, SLC37A2,
BRINP2, ATP8A2, CDH10, CYP1A1, KLHL27, SEZ6, FEN1, LIPH, ANAPC13, CACNG4, SLITRK1, USP1, TBK1, GALK1, BMP7, PAPSS2, GTPBP8, KLHL4, ANKRD34A, ST6GALNAC2, PTCHD4, FAM228B, SMARCAL1, ARID4A, MVK,
CUL4B, METTL23, RBPMS2, WNT5A, DNAH11, COIL, MYL6B, TXNDC17, MED22, FBP1, ENSG00000289720, MICALL1, GET1-SH3BGR, KLHL41, CLN6, TECPR2, SHISA3, CDK5RAP1, SGF29, MOGAT3, ENSG00000124593, HECW1, TIAM2, FIBIN, CENPT,
GPER1, NBPF9, SORBS2, SCTR, SCFD1, SGSM2, NSUN5, PIK3R3, TMTC3, COMMD3-BMI1, NCAPD3, SLC16A9, PRRT1, CEP68, TP53I3, ABI3BP, INO80B-WBP1, CITED2, VPS8, ENSG00000256349, ENSG00000288000, ODR4, ITIH6, VPS35L, ATP6AP2,
DNALI1, KBTBD7, PSD, ZNF518B, ENSG00000285404, PPT2-EGFL8, FASTKD1, ABCA13, NES, DARS2, LONRF1, TANGO2, TOX, CARD19, RCN1

Targets supported by HITS-CLIP, Luciferase Reporter Assay, PAR-CLIP (2):
- HMGA1 (high mobility group AT-hook 1)
- ANXA1 (annexin A1)

Targets supported by HITS-CLIP, Luciferase Reporter Assay, PAR-CLIP, Western Blot, qPCR (1):
FOXO1

Targets supported by HITS-CLIP, PAR-CLIP (4477):
ANKRD11, NFIC, FAM199X, PLEC, DOCK5, ELOVL6, RNF122, PTPN1, TATDN2, WDR19, SNAPIN, VPS13A, CAMK4, CAD, G3BP2, ERC1, CCNE2, RFK, SV2A, RHOT2, ICE2, PTGS2, MGAT5, TMLHE, FITM2,
HIPK2, SAMM50, IBTK, EIF3B, AXL, CCN2, SETDB1, PSMB4, LRPPRC, ADGRV1, SENP1, RO60, ARHGAP28, ATPAF1, BANP, CAPNS1, CMTM6, TMEM59, PPP2CB, LPCAT4, SERPINE2, ANAPC1, ZNF264, ZBTB24, SAT1,
ASF1A, ARNT, APBB2, KLF5, RPS6KA2, FASN, TMEM205, B4GAT1, PGRMC2, ADGRG1, ABCC10, CDK17, PEX16, PRKACA, COL12A1, UBE3C, ZBTB11, CAMTA1, SMC3, RMND5A, FAT1, XPO6, PMEPA1, NTN1, PAWR,
RNF123, SLC39A13, TGFBR3, MTPN, SLC39A1, KATNBL1, PPP2R1A, PGS1, COPG1, FMN1, EMP1, CRBN, MSANTD3-TMEFF1, COL4A2, H2BC11, TP53BP2, SHLD2, SLC16A4, KDM3B, CCNT1, FAM120A, APLP2, HECTD4, ZNF644, INPP5B,
EMC10, RPP25L, COL6A1, KCNH6, PAK6, IFI30, TOMM34, PGM2L1, CCNG1, ZFHX2, FBXO8, EWSR1, ADPRH, FOXP2, PTPN12, GBE1, ATP6V1F, LGALS3BP, TANC2, RERE, ETV3, OSBPL11, LYSMD2, FRK, THRAP3,
NBN, SLC38A2, PLCG1, QSER1, BTG1, ANOS1, ELK1, PSMA1, PELI1, SBNO1, NKTR, AGPAT3, TRIP6, HK1, ATP8B2, TBL1XR1, SLC6A6, CBFA2T3, LTBP3, AQR, ESRP2, THEM6, MLPH, TMPO, RASA2,
BPTF, ZNF284, SLC16A3, CDKN1A, SLC4A3, ZNF275, RAD21, FOSL2, INO80D, DCAF13, ZNF101, LUC7L2, MYPOP, UBA6, CPS1, GFOD1, CYBRD1, FBXO42, SMG5, CHST10, MAP3K13, CNST, ACTL6A, LRATD2, MRPL27,
PRLR, TMEM164, TUBA4A, PIGH, SH3BGRL2, CDC25B, UNC50, HK2, VAPA, DYRK2, SARS1, AARS1, MYO1C, ARSJ, ATP6V0B, NR4A1, RRM1, LIF, CHD5, SMCR8, PRMT1, TMEM185B, MCC, TAF8, DGCR2,
NCLN, CAPZB, DENND4B, TRIM71, TMEM151A, SNX6, RUFY3, HOXB6, HOXC10, ENSG00000286268, PLCD3, RAVER1, WIPI2, SF3A2, NSD1, ZKSCAN5, TTC28, AP1S2, LIMS1, CELF1, FBXW9, PPP1R9B, LONP1, PIP5K1A, LRFN4,
POLA1, TCF4, MBTD1, RAB3GAP1, ALDH1B1, NPEPPS, ARHGDIA, TTLL4, EGLN1, ELK3, YARS1, PLCG2, ATF4, WDR44, COL6A2, MTRES1, NECTIN2, BBS4, AKR1B1, MARCKSL1, NRAS, TARS1, CCDC85C, ZC3H14, ATXN7L3,
HAUS2, EIF2S3, NDRG1, CYB561A3, WDR1, RSU1, GBF1, NR3C1, TSPAN3, NLGN2, WDHD1, MRPL15, ZNF148, STOM, DSE, TRIB1, SNRNP70, ATG4B, AKAP11, KIAA1191, CEP55, CEL, FZD6, MAP3K1, RNH1,
LDB1, PEX11B, HECTD1, STAU1, HIVEP1, PDS5A, CPPED1, PEAK1, ITGB4, MANBAL, ELF3, LRP1, PCBP2, SLC66A1, METTL14, UBL3, TMEM167A, NDUFB7, GOLGA1, KNL1, BIRC6, SNRNP200, ZNF354B, TRIM14, TXLNG,
REPIN1, MBD2, NPC1, EVI5, MYL6, NRM, GRSF1, SRSF1, ZNF587B, FKBP4, ACTN1, DNAJC13, MED12, ARHGEF5, ALAS1, IKZF2, ACLY, SIMC1, CLCN5, CIB1, XPO1, GRK3, KNOP1, LPAR3, PLEKHA3,
WWC3, FKBP5, LMAN1, PRPF4, PBX3, SIVA1, CES2, FXR2, PMS2, RPS24, ALG8, HCN3, FADS3, ZMIZ1, MAP3K14, GET3, CAMK2D, TMEM101, PPM1F, OTUD7B, GBA1, PRPF19, SKI, ZBTB6, JUNB,
NIT2, NOLC1, MAP3K20, PYGB, CLSTN3, FOXRED2, FBXW7, QSOX1, NR6A1, GDE1, DENND4C, MTMR14, SRC, SLF2, SLC16A7, PTER, LRRC8A, NCOA4, ZIC5, PSMD5, EPG5, RUBCN, ADCY1, SCO2, CMYA5,
SPTY2D1, SERTAD1, GCFC2, EPHB2, ZYX, SRSF6, STARD4, CREB1, TRIP13, HECTD3, USP46, UBE2Q1, UBN2, UBXN8, ZNF43, SPRED1, HSP90AB1, RALY, CDC6, SP4, SHISA4, BPNT2, AKAP8L, ZBTB22, WFS1,
BKGD, PRMT7, MTARC1, POLD2, HS3ST3B1, MTMR9, NUSAP1, RIF1, TOR1A, ARL5B, DDAH1, RFC5, PKM, BCL11B, ENAH, YEATS2, PRSS22, GNPTAB, PIGN, TTC39A, PRR5-ARHGAP8, CCNF, CASK, GJC1, ENTREP3,
EXT1, UHMK1, COG5, DNAJC10, RASSF5, PIGO, BCLAF1, RADIL, TMEM60, TXNDC12, MICAL3, ABL1, TMEM268, ETFDH, PLOD3, EIF2AK4, DCC, LPL, ZDHHC13, MSANTD7, YTHDF2, ZBTB33, DTL, MBIP, ARPC2,
FSCN1, STARD3, DAP3, RASAL2, NUMBL, VIRMA, ANKRD49, ZCCHC2, VPS4A, EPM2AIP1, PREB, DHX40, PPP1R10, RPL37, CDC25A, CEP350, CSGALNACT2, BCL10, LMTK2, SURF6, YWHAG, AP1G1, DCLRE1B, PTPN23, SIL1,
SLC9A1, TBL3, CDCA2, ENTPD7, CD9, UBE2Z, RBM22, IREB2, NEK7, JARID2, TUBGCP2, CSRNP3, SMARCA1, RAP1B, AKT1S1, MAP3K7, PFKFB4, MYO9A, BICD1, CPSF2, POLR2J, ETFA, CCT6A, MARCHF6, AAR2,
KIAA0232, ZBTB18, BTD, ELL3, PC, RAPGEF1, SASH1, CTSB, SNW1, ARID1A, WDR11, HLA-DPA1, SNX16, CYB5D1, CARMIL1, PSMD3, OAS1, WSB1, FBRS, PCDH9, SOCS7, MBD5, AFF4, MARK2, RALA,
RRAGA, TBC1D14, RSBN1L, SYNGR1, MCM2, RBFOX2, CSDE1, SERP1, CDK2, CDC5L, BLOC1S2, PIK3R1, SLC38A9, PIAS4, LIN54, UFL1, CLN3, FDPS, ENSG00000260272, BCAT1, RAB3IP, GLG1, TAP2, ATL3, PCM1,
MTCL2, PCDH18, ATP13A1, IGF2BP2, MRPL41, PLCB1, DUSP8, KLHL11, FXYD5, RANGAP1, TLR4, ASIC1, ELAVL1, TTL, SCYL1, MELTF, HEATR5A, FN1, GPS1, HDAC1, SLC43A3, SLC52A3, UBXN7, CBFA2T2, TUFT1,
TESK1, SRF, SPNS1, MSI2, PPP2R5A, ZNF557, UBFD1, ARHGEF17, PSAP, NANOS1, ENSG00000270299, PIK3C3, POLI, PACRGL, MGAT4A, RMC1, CD59, PGBD4, SLC27A1, PLPP5, ZNF512B, MANEAL, EFR3A, SRGAP2, ACTMAP,
ZBTB44, CCNT2, PTAFR, PJA2, FLAD1, MYO18A, MFHAS1, DCAF17, LARP1, KCNN4, NR2F2, ACO2, TTBK2, RAB13, CFLAR, GEMIN4, KLHL36, MIS12, TMEM245, SLCO4A1, CAPN1, CLIC4, SRPK2, CCDC90B, STAT1,
EIF3G, PCOLCE2, KCTD10, DPY19L4, EML4, SLFN5, MXD1, PHF19, KLHL5, ADAT1, ECH1, FAM91A1, SUSD3, MFAP1, KLHL42, PRPF18, TMEM11, EMG1, TRIM23, TGIF1, LAMB1, RAB6A, NUP54, CD2BP2, CSE1L,
DPF2, MTDH, SLC39A14, ARHGEF10L, PON2, SLC20A1, PXDN, RUNDC1, GFPT1, PIEZO1, SUV39H2, PGM2, IPMK, POU2F1, ELP2, MAP3K3, NAPEPLD, IKZF4, LSM8, CUL3, SF3B3, RXRA, LARGE2, BTBD7, ITPRID2,
TBC1D22B, PEG10, QNG1, STAM2, POLR3C, GNL2, PPP1R3B, SLC23A2, DYRK1A, TFRC, GAS7, NDUFA12, SCAF4, ZBED4, FRYL, GDAP2, MYB, NSL1, POLR1A, PDCD7, NAPA, H2AC11, LONRF2, CDIN1, CPNE8,
TGFBR1, MGAT4B, PDPR, ANO8, IGF2BP1, ERN1, DHX9, MID1, CPSF4, KAT7, POLG, KANSL1, ATR, TADA2B, RIT1, MYO9B, ACVR1B, IKBKB, TARBP2, CRNKL1, DCTN4, ATG13, PDK4, USF3, RRM2,
TRAPPC1, BROX, CNOT11, PRKD3, HAS3, WEE1, SHMT2, PHIP, MPRIP, TMOD2, VEGFA, BTN3A1, USP19, SNX2, DDX56, NCOA5, SSH2, SND1, SKIC2, GANAB, DVL3, CFAP97, ARRB1, GLUL, AURKA,
USP14, RXYLT1, NOP10, NLK, PRDX3, LTA4H, NUB1, STK16, INTS3, MED12L, CD2AP, UBE2L3, TRAF3, USP40, COPB2, ZNF526, UBE4A, KPNA1, NHSL3, FAM171B, DNTTIP2, TMEM38B, GNL1, DDIT3, RECQL4,
ZNF12, TBKBP1, PEX13, CDC23, ZNF362, ZFY, UBAP2, RSF1, DDX18, LAMTOR1, PHLPP2, ZNF512, FUCA1, MDM4, SEC23B, SESN1, SCRN1, FASTKD2, PAIP1, CMKLR1, ARHGAP26, UQCRQ, MRPL23, CNOT9, ATXN1L,
MPZL2, PCDHGA1, PUM1, NAT10, PTCH1, TPI1, MUL1, SOCS2, GRK2, GNB1, NFATC3, LUC7L3, NRARP, SLC38A7, SEC11A, VPS13D, NPDC1, NRIP1, CDKAL1, PPP3CC, FADS1, WBP11, PFKFB2, IGDCC3, KMT2B,
PGK1, TSPYL5, CUL5, POGZ, SYNC, RAB21, SEC31A, NCBP1, CAB39, MAPKAP1, MBNL2, TMEM63A, BRCA1, MIGA1, PRMT2IP, DNAJB2, EFTUD2, MCU, TK1, PTK7, BCAR1, PARVB, LTAP1, SYNPO, PITPNM2,
GUCY1B1, KIF20B, THAP12, MORN4, MTMR11, ABL2, RPTOR, SEPTIN10, RNF114, CCNB2, CLINT1, TGOLN2, DNAJA2, OTUD6B, PHF3, RYK, CLSTN1, UBA3, FOXP1, CAPZA1, LDLR, EYA3, NAA60, LMNA, MEX3C,
WDR45B, TASOR, PRRC1, EIF2A, PDLIM1, ZNF609, SOCS5, ARF6, CHD6, AFTPH, AP1G2, SPINT2, DCP2, CCNA2, NAB2, RAP2C, MMS19, TM7SF2, CUL1, SREBF2, CALCOCO1, TMED7, NCKAP5L, UBQLN4, CTR9,
LRRC58, MTA3, TSPO, BRWD1, DAG1, ZBTB4, VASN, DYNC1LI2, ILK, RANBP6, LOC128125816, ASB1, EFNA1, NUFIP2, NKX3-1, CAMTA2, PLK3, AKAP10, KTI12, NECAP1, PRRC2C, NCOA1, SNIP1, ZZEF1, MIGA2,
RPAP3, CHTF8, KAT5, SLC37A1, MTCL1, KIF1C, ZNF213, MAT2A, UTP3, HMGXB3, INTS2, CEP295, PDGFRA, SERPINA1, SLC25A44, MED13, SGK1, AMER1, SLC12A2, CNOT3, RNF182, MAGED1, GTF2F1, XRCC6, WDR47,
ITSN2, PAGR1, RABGAP1, CABLES1, TIMM50, NEK4, SGMS2, TRAM1, KDM2A, ESYT1, NDUFC2, MYH9, CD82, GATAD2B, SMC6, ZC3H13, WWC1, ZKSCAN1, ACOX1, HSCB, ZNF85, CIZ1, C11orf68, DUSP3, TBPL1,
AKT1, STEAP3, ZNF22, MTA2, TRAPPC13, TRIP10, GALC, PSENEN, GID8, SLC27A4, COX6B1, FOXK1, SLC10A7, UBE2N, NPAT, KIAA2013, RCOR3, ZCCHC9, FNIP2, EDC3, KIAA0930, LRP10, ITGAV, TYK2, HYOU1,
TOP2A, SYAP1, ELP1, SOS2, BICD2, MED28, EDEM3, NACC1, YY1AP1, ACTR3, ZNF862, VAT1, CNTNAP1, TMCC3, SLC35F5, ZNFX1, PDLIM7, GALNT2, TM7SF3, ACE, TTPAL, PXN, SELENBP1, ACACA, MNT,
TMUB2, NEU1, FECH, ARHGAP35, NCOR2, TBC1D13, GADD45GIP1, ATP2B4, SPRING1, NELFCD, SETD5, NDUFB4, ABCE1, ZFHX3, WDR37, CMTR2, RGS3, TOP2B, AGTRAP, RPL13A, VGF, CHORDC1, BRCA2, CTHRC1, SLC6A9,
IRS1, CXXC5, MOV10, ZSWIM1, ATP5PO, CNOT1, FBXO2, OAT, MAP4K3, ESRP1, CXXC1, MDM2, NACC2, YTHDF3, NID1, ZNF680, KHNYN, GEMIN5, RTL6, RIC8A, HID1, PHF6, BMPR1A, LRRC57, MAPK8,
MRPS2, CDIP1, SVIL, BMP1, ACVR2B, PPP3CA, RUSF1, VPS26A, ACKR3, SEC16A, UBE2O, TNFRSF1A, EIF5, UBA1, FAR2, PIAS2, DLG5, KBTBD4, ME1, ZNF827, CUX1, EHF, SMARCD1, SNX27, DCUN1D2,
TRAK1, TET3, AOC2, TRAP1, ZNF780B, TLK1, SOX4, PHLDB2, ZBTB5, PTPN3, LMO7, GTPBP10, COASY, UBXN2B, NUDT3, MAP1B, DCAF1, DLGAP4, TXNDC11, SLBP, FAABTP, CSNK2A2, MKRN2, AR, PDE12,
STC2, ZC3H12C, NHS, ALMS1, MNMIP1, USF2, SNAP47, LYST, MTX3, FMNL2, ATP11A, BTG2, PPP3R1, DMXL1, EPN2, IRAK2, CCSER1, YOD1, FYN, IPO8, KHSRP, LRRC23, OSBP, CRY2, BMPR2,
SUGP2, GLCCI1, SUOX, TUBGCP4, TMTC1, SACK1B, PFKL, WDR33, PLD2, EVA1B, RORB, MB21D2, PLBD2, IRGQ, SSTR2, SFXN5, KANSL3, SPIRE1, E2F7, TMEM33, BTRC, FOXRED1, LPIN2, HTR7, STX3,
TPD52L2, RFX7, DCAF12, SCAMP2, ARL6IP6, EI24, BMP2K, ATP6AP1, PTPN13, REV3L, SNX25, SNX10, RPRD2, NFKB2, CIC, BTAF1, PXDC1, POLR2B, SIRPA, ATXN7L3B, NCOA3, RTRAF, MAML2, ALDH18A1, GGA2,
RAB11FIP2, TMEM54, DNAJC5, TYMS, ALAD, TGFBR2, MACIR, CORO1C, AGO3, RPUSD4, MCM3, YTHDC1, DERL2, LAMB2, FANCL, S1PR2, G3BP1, ZNF106, SUDS3, ZDHHC5, GIGYF1, TAF1C, KCNK6, RHOQ, MMACHC,
EIF2AK3, MARCHF7, NPRL3, NCBP2, TSLIG2, LANCL1, CKAP5, NKAPD1, HEATR3, GNA11, TMED9, FTH1, GAB1, PLEKHG4, RORA, MSMO1, ATP6V1B2, SH3GLB2, FMNL3, DTX2, TBC1D25, RFWD3, PHB2, CENPU, ZFHX4,
NUP210, SMPD1, SETD1B, RBM15B, ABI1, SIRT3, MAPK1IP1L, TCF12, ARHGEF40, GNAQ, MAPK6, KLHL18, CTSA, PPIL2, ATP5MJ, PHB1, CSNK1A1, CIPC, IQCJ-SCHIP1, MCM5, CSNK1G1, EPHA2, RBM47, RAPGEF2, MACC1,
PDHX, GPI, SDC1, CLPX, LPIN1, ADCY3, MRPS31, WAC, FOXK2, LYN, DALRD3, LRP6, RFX1, TIAM1, CECR2, ATXN1, KDM6B, RRBP1, GPR63, SERPINE1, ORAI3, WDR3, GALNT7, VPS18, AP2S1,
JUP, ZNF778, MROH6, CACUL1, SENP2, SECISBP2, ATN1, RUVBL1, DOCK7, FLNC, IRF2BPL, TRAK2, S100PBP, ANP32A, UCP2, BRPF1, VKORC1L1, SMIM13, SERINC5, ARHGAP24, COPG2, POLE3, DESI1, TSR1, IL4R,
NISCH, AFMID, ATP6V1C1, SLC19A1, LTV1, MICAL1, SPDEF, IER3IP1, SKP2, FGFR4, XKR8, RBX1, PLK2, SEC61A1, BLTP2, CLTC, SNRPD2, NET1, PLP2, RAPGEFL1, UTRN, SAMD8, IGFBP4, GOLGA3, C2CD2,
ZNF160, SESN2, INO80, TBCEL, NUAK2, CTSD, DPH3, CCDC88A, RAP1GAP, TRAF7, MYO1D, CREB5, ZNF548, TRNT1, BOD1, DENND5A, MSL1, ARHGAP19, CABIN1, ARL6IP5, PLEKHF2, MBD3, MTF1, PRPS2, BAHD1,
GOLPH3, PCNX1, SLC30A1, PDXK, KDM4B, F2R, DSEL, KYNU, ZDHHC8, RIPK4, ZNF704, STYX, TAF6, OSBPL2, PLAG1, GPAT4, RASSF1, PCDH1, FOXA1, WDR31, SUPT7L, FOXF1, AURKB, ABR, NIPBL,
HELZ, MACF1, ZCCHC24, ARK2N, DHX34, SLC35D4, DIAPH2, MOB1A, ACTR10, CELF2, IPO7, ABI2, EIF4E2, CANX, PPP6R3, ATG2B, C6orf89, TM9SF2, CNNM3, TMEM41A, AMOTL1, G6PD, SAMD4B, WWP2, TMEM170A,
MAN1A2, SAV1, MAN2A1, ATP1B3, SLC35E2B, ADGRG6, VTI1B, CIAO2A, ZBTB1, RPS3, LRIF1, ATG2A, SART3, LPCAT3, LATS1, PLCXD1, PDLIM5, UNC13A, TGFBRAP1, SGMS1, PAQR4, RBM33, RNF141, BAZ1A, UGCG,
PRR14L, RAB4A, SRCAP, SKIDA1, SKP1, FAM114A1, ARHGAP1, RGP1, LLGL1, NSD2, OTULIN, SSRP1, NUTF2, CTPS1, PGAP2, NOP9, MCM8, AMBRA1, NRBP1, SKA1, SON, SPATA13, COX6C, TMEM69, PAK2,
KPNA5, ADAM19, SLC2A3, XPR1, RNF169, EPS15, ARID1B, PRELID3B, TRABD, CAPN7, TET1, ATP2A3, MBNL3, MED13L, NUMA1, MAPKAPK5, GDI1, PURB, MKRN1, TFDP2, ASPM, NUP93, MAP4, SCAMP5, ADGRL3,
LBR, TMEM259, ZNF24, EDA2R, CPE, ANKHD1, ZNF207, HIPK1, PEA15, SPRED2, IVD, NR1D2, RAN, PRKDC, TFG, CTDSPL2, IER5, MINDY2, GPR3, GORASP1, ITGA5, COG8, FHIP2A, TSC22D2, CDC50A,
LMBR1, DDX54, MYO10, RHEB, PIGB, TLNRD1, TCAIM, PPP1R3D, DCK, MSH2, SNX17, CCDC87, C11orf24, ZNF821, DGKA, MAP2K6, TGFB2, IL21R, NUCB2, TRPC4AP, COPS2, FGD4, PRTG, EYA1, ESR1,
CALD1, PLXNB2, NOC2L, ZBTB20, KLF3, OGA, HNRNPD, PSMA5, CALCOCO2, SCN2A, FREM2, LCP1, INPPL1, MAML3, FKBPL, WRNIP1, LRP5, OSTM1, IPO11, PPP5C, HGS, C5orf15, FNBP1L, TDP1, AHNAK2,
TNPO2, NIPSNAP1, PPP4R3A, SLC43A2, RBM4, SLC30A9, ATP7A, ZFR, PLAGL1, NEMP1, PET100, ZNF410, RREB1, ARMC6, MARS2, NAP1L1, PELP1, PLEKHG6, USP5, DDX5, CPNE3, PRKCZ, THOC2, RNF217, TRIM36,
ATP2B1, BCL9, UBXN6, MORF4L1, SERINC1, SLC61A1, ANGEL1, SAMD12, SLC1A5, MRPS17, TUBB, UBE2G2, AKR7A2, ARVCF, SP1, C5orf22, APBB1, LRCH4, NT5C2, CD200R1, EPB41L2, SLC3A2, CHST12, NOP2, LAPTM5,
FAR1, VEZT, COPA, MED24, NDST1, SEMA3F, HNRNPM, AAGAB, CCNI, FLNA, SIAH1, TMEM154, CDC20, ERBB3, PTAR1, FSD1L, MTSS1, IPO9, SH3BP5, URB1, PCNX2, ARRDC3, SYF2, CFAP418, CBY1,
TMEM43, RNF19B, NDC80, E2F5, PFKM, ITPR1, SMG8, ZNF839, ELOVL1, LENG8, TRUB2, RMI1, ACADVL, DCTN5, VASP, GUK1, CPT2, CNNM4, GPC1, CLUH, KMT5B, CKB, RAB1B, RASSF3, BST2,
CPEB1, PTEN, TBC1D9, RALGAPA1, GSTM3, MRPS12, ERO1A, LGR4, IARS1, LOC128125822, ANKRD40, CYP2R1, TPR, SLC12A4, PALM3, FZD7, SGPP1, PRDM5, TRAFD1, CST3, MRPS7, FBXO31, ARFGEF3, WDFY2, YAP1,
PRKAR2B, CNOT8, ARHGAP29, PATL1, H6PD, PEX19, CEP135, DCAF15, SYDE1, FAF2, NPLOC4, NPAS2, AKR1A1, PLEKHH3, ABCF2, GMPPB, TPX2, RASL11A, MAPK1, CERS2, ULK1, PAK1IP1, VANGL2, NUP98, ST6GALNAC4,
CIT, PINK1, RNF24, EZH2, HMGXB4, ALDH3B2, FURIN, LSM14A, SLC4A1AP, SLC52A2, RNF41, EXOC6B, FAM107B, SC5D, KRT80, IMPDH1, KCNMA1, SRPRB, AVPI1, USP8, DNAJC27, ASS1, C7orf25, SLC44A2, SLC6A17,
MPV17, GIT1, UBE3A, IQGAP3, PSMA4, SNN, SMARCE1, RNF220, TRANK1, PAFAH2, SH3PXD2A, RNF115, ATG3, ARHGEF12, MANSC1, NR2F1, CPT1A, DERA, RYR3, PPP4R2, DIXDC1, EPAS1, PPP1R9A, SPAG1, ITGB6,
COMT, KMT2A, UBE2D3, TOMM40, ZNF579, KLHL15, DGAT1, B4GALT5, DNAJB1, AP2M1, ANXA11, HYCC2, ZNF326, CLK2, ZC3H7B, PSIP1, POLD1, CENPF, POLR2D, SPPL3, SLC25A5, KPNA4, PPP1R13L, CXCL16, STIM1,
ASAH1, CYTH3, SPG11, GOLGA5, FHIP1A, TRA2A, RELA, ABHD2, GTF3C2, CHSY1, SUPT16H, CIP2A, SMG1, ZSCAN25, ABHD12, AP1S1, ANKRD33B, RBM26, ANAPC2, DOCK4, RB1CC1, FAM20B, UQCC2, POC1A, RC3H1,
CDC42SE1, KIAA1958, ZNF623, CERS6, GPATCH8, ZMIZ2, RHOC, CSTB, CAPRIN2, SLC5A6, ACTR6, EMC6, ABCB7, FJX1, FER, NFE2L2, UBQLN1, R3HDM2, SNRPC, EIF4H, ONECUT2, PLXNA1, SAMD9, PDK3, HSPA13,
WASL, NOTCH3, ZZZ3, CREBBP, RC3H2, LAMA3, YLPM1, TMX1, TULP4, NUCKS1, GPT2, ORAI2, NDUFB11, NEDD1, PLPPR2, TOM1L1, MAGI1, UPF1, TMEM181, EDEM2, MAN2A2, ADGRE2, PDCD6IP, PIGA, PNPLA2,
AGAP1, ZNF805, TAOK1, DNAH1, UBTD2, RANBP9, CDC27, AHDC1, CAMK2G, GTF2A2, PCDHAC2, KATNB1, IL10RB, SYMPK, CCNJ, CDK5R1, PRNP, NFE2L1, USP49, ZNF791, GAN, DDB1, AAK1, XIAP, ZMYM4,
RGMB, PLOD1, TNK2, NDFIP2, PTGFRN, SEPTIN9, TTC17, FNBP1, LAMC1, EGR3, STK38L, SMAD4, KATNIP, DNAJB14, MYCBP, ENSG00000284292, UBE2H, MARVELD2, QSOX2, DPH1, HSPB6, SHCBP1, HERPUD1, SLC5A3, PDE3A,
NCDN, ZSWIM4, RTN4RL2, DUS1L, WDR18, ZFPL1, ERMP1, SCN8A, APPL2, INTS4, FOXP4, USP53, CBX4, TOR1AIP1, TRAIP, UBP1, SPEN, PPP1R12B, GGT7, MRPS30, GDF11, DEPDC7, ENSG00000250644, PAK4, COPS4,
ABCB10, SULF2, TMED10, TIMM13, METTL3, DUSP16, ZNF292, PSD4, ST14, NENF, DCAF6, SMC4, GLCE, EIF4A1, PPP2CA, EMC2, ONECUT3, GARS1, ZCRB1, TTF2, MMS22L, DCUN1D4, NNMT, CBX6, FGF2,
SEMA4F, KDM6A, CTBP2, NSMCE2, CDK19, LRP8, COX5A, DGCR8, FZD4, PHLDA1, LCORL, RAB12, TMEM184A, TRIM11, ERBIN, AP2A1, REEP3, ZNF587, SLC15A4, TEX10, CLASP2, RIC1, GRHL2, SHB, LRP11,
ATP13A2, SHROOM3, PRSS8, KLF12, SOCS3, LIFR, DCHS1, PRKAA2, PDZD8, HOXC13, LTN1, REST, DHCR7, GYS1, ERLIN2, MASTL, TNFSF12-TNFSF13, NFIB, FKBP8, STK3, PPP1R18, ABCC5, ERGIC2, FBXL19, TUBGCP3,
NCKIPSD, DENND5B, KAT2A, ADIPOR1, LZTR1, CCDC126, RNF10, CDV3, ANKHD1-EIF4EBP3, RPS6KB2, RBM12B, SIDT2, ATG4D, BAIAP2L1, SYNGAP1, NUP50, ZFAND3, RBM12, SHANK3, RNF167, CNOT12, KHDC4, MUC16, SEPHS2, MCL1,
NNT, MTF2, SRPX2, USP31, EXPH5, CAPRIN1, MORF4L2, DNAJC3, ADO, CYFIP1, KMT5A, JOSD1, PMPCB, SLC38A1, PLIN3, TMEM115, UTY, TBC1D23, MYBBP1A, MSANTD3, CPNE1, INF2, TTI1, CNOT4, ARFIP2,
LRRC14, DCTN1, ZNF281, TJAP1, PIGW, LCA5L, HNRNPF, ELK4, TSLIG3B, PITPNA, SEPTIN2, KDSR, SYNE1, LRIG2, TSPAN18, ZEB2, USP11, CASP7, FOXC1, DEF8, TRAM2, EDRF1, CRB3, TAF6L, UQCRB,
GSE1, TCF7L2, WDR26, APC, PARG, AGO1, MARCKS, ZBTB7A, FZD3, SSH1, DDAH2, CMAS, SEMA7A, RPL5, TMEM107, MRPL22, UNK, PGLS, RMDN3, ORC5, ITPR2, CAMSAP3, GTF2E1, ARSA, GATC,
NMT1, ZNF331, NBEAL2, ZNF746, AGRN, DCLRE1C, FAM32A, PLEKHM3, PAQR3, IL6ST, ADGRL2, DUSP1, SPATA2, GOLPH3L, DCTN2, C8orf58, MOAP1, VPS72, GTF3C4, NUDT16L1, PTPRF, RTCB, ASTN2, AGAP2, BIRC2,
GGA3, CENPB, CLIP1, KICS2, COQ10B, TRAF2, FZD10, CREBL2, SGO2, MTFR1L, CSNK2A1, AHCTF1, DPP8, PPT1, TAF5, GALNT3, DOC2B, CPOX, GPN2, SEC23IP, CCDC80, SEC61B, ERBB2, SLC41A3, CHST3,
TLE3, EEA1, GAPVD1, YTHDF1, POLR1F, COPS6, APCDD1L, ZW10, TRIO, PYGL, MED23, BABAM2, DROSHA, ILF2, WBP2, PSKH1, UGGT1, CINP, H2AC8, VSTM2L, SCAF11, VMP1, RBSN, CTSC, STRN4,
GON4L, SYK, DYNLL2, DDX28, MIDEAS, WTAP, ARID5B, SMARCC2, BCL11A, POFUT3, TSTD2, PCYT2, SPRYD3, TM9SF4, PSMD4, CELSR2, RUFY2, ZNF770, VPS50, EPRS1, PCGF2, SOCS6, BRIX1, SUGT1, NXF1,
RNF168, TIPE1, MEF2D, OCIAD2, ACER2, SLC35B4, PSME3IP1, OCRL, BCL9L, FEM1A, LIMK1, HMGB1, FANCD2, GLRX3, TMED4, GPX7, SUCLG2, GSR, WDR59, PIKFYVE, YWHAH, MYCBP2, GLIS2, LYSMD3, SIPA1L1,
NAA50, MAST2, MYADM, TSPYL2, PPP4R3B, LMBRD2, SFMBT2, LHFPL2, GMPR2, SRSF10, TRPM7, CEP57L1, H3C1, PPP2R5C, KLF11, RBM23, LACTB2, SLC25A13, RPS5, GUF1, MRPL30, PODXL, ZNF562, SESN3, WDR7,
ZNF212, MEGF9, MLLT1, RHOBTB2, KPNB1, MXRA7, PGM1, SMARCA4, IGFBP3, RPL31, PDGFA, EAF1, CTTN, GDA, RALGAPA2, DPYSL5, APBA2, ABRAXAS2, ZBTB7B, SPARC, CRTAP, MGME1, NDUFA10, BACE2, ABLIM3,
LARS1, PEX1, CEP63, CASKIN2, LRRC47, SEC23A, SCAP, SLC35C1, STT3B, DEDD, GNPNAT1, DEMA1, VAMP2, CACYBP, DHX15, MBD6, PRRG4, MMD, ZNF276, NAA16, DNAJC1, FAM120B, SPRYD4, SFMBT1, FBN1,
GOLIM4, SIK1, ARL1, JAG2, ZNF462, JADE2, WNK1, LMBR1L, PRKAB2, DUSP11, LRRC17, LETM1, HSPA12A, SH3GLB1, SPTLC2, AP3M1, LMO4, XPO7, BBS10, TMEM168, VPS4B, EMC1, TOX4, BTBD1, MAN1A1,
ZNF142, GRHL1, RECK, FAM168B, HSP90B1, SLC25A23, KIDINS220, MYL12B, CCNQ, DCAF10, ENSG00000241489, SLC31A1, EXOC1, UBE2J1, ADAM17, IMPACT, CBX5, GTF2B, E2F8, POLR1E, ZNF283, LPAR2, CTBP1, PHF1, IQSEC2,
GOLGB1, RHPN2, PPP1CB, NUBP1, DBNDD1, USP15, NFE2L3, THEMIS2, WASHC5, ADORA1, RAB1A, TMEM184C, MTMR12, HERC1, STARD13, FZD8, S1PR3, CPLANE1, GREB1, PPIG, MITF, RAB39A, CYTH2, SDCBP, TMEM126B,
ZNF792, ZGRF1, CPD, STK26, FBXO21, NIFK, RBM10, LARP4B, MUSK, DLGAP5, SUPT5H, PTBP3, IMMT, IRS2, TMED8, YIPF2, LEPROT, WDR41, RET, CRYZ, ARL2, MTCH2, ERGIC1, PI4KA, MET,
ADORA2B, PIAS1, NAA15, CYP2U1, HIPK3, BRD10, DFFA, PAICS, STBD1, SMAD5, ZFP36, MAIP1, KCMF1, KDM1A, FZD1, FLOT1, ARMC1, CALHM2, HSP90AA1, EPC2, ATP11C, SPAG9, SUSD2, NCOA2, PHLDB1,
PLEKHA2, IRF2BP1, LTBR, GOLM2, GALNT18, HNRNPLL, PDE8B, ABHD14B, MGRN1, ZNF414, USP9X, TIMELESS, MTMR10, BAZ1B, MLEC, PRDM1, ZC3H4, ATF2, NF1, ATG101, LRRC20, CCNL2, WIPI1, TAF3, CTNNB1,
NAA30, DDHD1, EEF1AKMT4, AUNIP, MYOF, SIKE1, AKNA, ZBTB34, XRRA1, RSBN1, OGT, NAGLU, OPA3, ERG28, SNX13, ZNF107, HTT, RPL14, BRD2, CTTNBP2NL, PCGF5, HNRNPR, NBR1, M6PR, INPP5F,
COA1, ARPP19, GJB3, DDIT4, KCTD20, SLC16A13, KBTBD2, TIPARP, TRIM56, PACS1, MCTP2, APEH, DHX29, FOXN3, TIRAP, DUSP6, MTCH1, PDGFB, APH1A, FADD, KDM5B, PALM2AKAP2, TAF4, SLC7A11, THBD,
DUSP5, TCTN3, NOCT, LNPEP, TRIQK, PDCD11, HNRNPL, CEP192, RCAN3, LRRC8B, ZNF8, CASP4, TMF1, ITCH, CCNB1, LOXL2, EIF5B, DDX21, HLA-E, ZNF567, CLU, ALDH9A1, RTL8C, DGKD, S100A2,
PTPRE, AHSA1, TMEM109, TAX1BP1, NDUFA11, LMAN2L, SPCS3, RIPK2, AK4, YIF1B, FAM111A, E2F4, ABT1, DHDDS, GRB2, SLC45A3, HFE, DAAM1, LEMD3, GPR158, SSB, ADGRL1, PIP4K2B, BACE1, EIF4EBP1,
TMOD3, LLGL2, EPC1, SLC25A6, KIFBP, CDC73, RAB11FIP4, SRGN, HIC2, KIF14, UBAP2L, ZNF211, DELE1, DRG2, PSMB6, USP42, PTGR3, WDR55, ZC3H7A, GINS2, CLDND1, PXK, FCHO2, GTF2A1, SLC7A6OS,
GPATCH11, CCT2, NCS1, NTRK2, PPP4C, CRIM1, FHOD3, RNF135, NCOA7, FKBP1A, PRAG1, KAT6A, ARPC4, SS18, FARP1, RGMA, KDELR3, FOXJ2, RNF19A, PICALM, GAPDH, ADNP, TRIM44, OS9, SPTBN1,
XPNPEP3, PROK2, WDTC1, ATXN2L, RAB40C, LOC112694756, FBXO45, RABEP1, SH3TC1, NUDCD2, CELSR3, ENSG00000198211, TUBA1A, COL4A1, BTBD8, ARMH3, BCL2L11, C3orf52, SETD1A, KRT19, YES1, TRPV4, PIK3C2B, KIAA0408, ETF1,
ANXA7, ALG3, MLLT3, CYB5A, APP, BCAS2, PLXNA3, LTBP2, SLC9A6, COPE, SALL1, ZDHHC18, DDX41, USP37, CDC50B, SUV39H1, ZNF585B, LEO1, FBXW11, MINK1, LUZP1, FERMT2, SACK1H, CHIC1, RNF213,
TLCD1, TRMT10A, FAM193A, INTS14, FAF1, CCT4, OXSR1, SRGAP1, AURKAIP1, OSTF1, CLOCK, H2AC12, CYB561, DEF6, EIF3D, RUNX2, H3-3B, RBBP5, ZFP36L1, IFT140, MAST4, STRAP, CARNMT1, CCND1, CPSF1,
CPSF6, TXLNA, FKTN, PKP1, RANBP10, NRBF2, SLK, KCTD9, SPECC1L, CDK5RAP2, KRAS, P4HA2, FXR1, TONSL, SCML2, CIAO1, EGLN2, SREK1IP1, CACNB4, MEPCE, GHITM, SOCS1, NDRG3, GARRE1, ANXA5,
SCO1, ATG9A, SBF2, KRT7, NPM3, RNPEPL1, RP2, HOXA1, SET, KBTBD6, ADGRB2, VEGFB, TM4SF1, BNIP2, SRP72, HUWE1, PLEKHG3, SUCLG1, SCARB2, SMNDC1, SLC35B1, TLK2, SLC2A1, ATRAID, CUL7,
TRRAP, MRPL36, MBTPS2, SLC4A7, ALCAM, PFKP, CCAR2, TTC27, ATL2, CHD9, DIS3, SPRY4, GRK6, AMMECR1L, GRWD1, DEPDC1, MED25, APEX1, ANKRD17, PM20D2, RFTN1, CLPTM1, ATP2A2, FARS2, RPL23A,
STK4, NSUN4, NAB1, ADRB2, AEBP2, EIF4G1, KIF22, SH2B1, FN3KRP, MTMR4, OSBPL8, NDUFS8, TRIAP1, ATMIN, CPEB3, ZNF503, SLC16A14, AGFG1, PRPF31, CNEP1R1, KCNJ2, TMPPE, PSMD13, RICTOR, GOLGA7,
FLII, TUBG1, ZNF592, PDSS1, FBXL20, SKIL, EDN1, TIMP1, GNB4, MAMLD1, CTCF, HDAC5, SIK2, FTO, BTBD6, TMCC1, ARHGAP17, TPT1, ZMYND8, NLRP2, SCRIB, CDK16, FGFR1, NR4A2, INCENP,
SLIT1, CRISPLD1, HMCN1, ZCCHC3, TIMM8A, KLHL23, SIX4, RPAP1, HACD2, ATG14, PAN2, CASZ1, HIKESHI, VARS1, NBEAL1, TINAGL1, ASB3, BAG6, SLC39A6, FHOD1, CHERP, IDH1, SERINC3, ADAM9, DNASE1,
DDA1, DDR2, GOLGA4, RNF138, BRD4, PRRC2A, OGFR, NDUFS1, CDC42EP3, RBBP6, PATZ1, AJUBA, RALGPS2, TDRD7, ZNF646, ZBTB40, RETREG3, CDK6, ETHE1, TOR3A, RPS6KA3, OGFRL1, STAT3, DMKN, WDR46,
STXBP1, FBXL17, TBC1D24, BAP1, ZBTB39, PPP2R5D, GNL3L, TSPYL1, PLLP, RAI1, BRPF3, TRIM2, SEMA6A, TMEM131L, DCAF16, SNAPC4, USP16, ALDH7A1, TNFSF9, ESF1, RNF31, LRRK1, CCSAP, CALR, SETD2,
STOML2, BCORL1, TMEM161A, LPP, SMG9, MAN2B2, B4GALT1, LATS2, IMP4, CLIC5, CDC16, PRKCSH, RAB3GAP2, ADM2, TLCD3A, MOB4, MFN2, ZC3H10, HADHA, PRC1, TTLL12, NUMB, PTBP1, TTC9C, STYXL1,
ZC3HAV1, SCML1, YWHAZ, FA2H, UBQLN2, LDLRAD3, BICRAL, DHX36, DEPDC5, MATCAP1, PPP2R2A, CUL4A, SEH1L, RIMKLA, ENC1, MTSS2, SLC25A3, EIF2AK1, RPA1, SLC35A2, AP1B1, ATP2C1, MAPKBP1, TRPS1, STRN,
ZDHHC20, PPP2R1B, PNN, HNRNPA3, HNRNPA0, H3C10, CDS1, WIZ, FGFRL1, EHMT2, ATRX, SLC25A32, ABHD18, ARRDC1, HOOK1, EPHB4, CTNND1, ECE1, CEP120, AMD1, PPP6C, TIAL1, OPA1, DMD, NLN,
ADGRE5, ARL6IP1, SERBP1, ETS1, CCDC86, DYNC2H1, TMEM97, GPX4, RPP14, PTK2, ZFYVE26, FKBP9, SF3B6, CCAR1, POLE, BTBD3, TGFB1I1, SEPTIN11, LZIC, NEXMIF, SLC75A1, LPGAT1, CHD3, NAGK, PLXNB1,
MGA, MAP1LC3B, PPAN-P2RY11, UQCRC2, POLDIP2, PRMT6, MYO1E, FAM8A1, DMXL2, RNF20, GPR137, NUP58, SEC22C, EEF1D, ZFAND5, VCP, NCEH1, YRDC, RACK1, SMARCA2, PIGS, PMP22, RRAGD, ATAD5, DUSP9,
DIS3L, MT-ND3, CASP2, PCGF3, PCMTD1, MTUS1, UGT8, DSP, RPN1, BTF3L4, U2AF2, ZMYM2, PPP1R11, ZDHHC12, PARVA, LSM11, MUC5B, SP8, BSG, SLC38A12, DIDO1, TNFRSF21, TP53INP1, IGDCC4, INTS8,
CEP76, TFE3, EPOR, IL17RA, SF1, PFAS, FBLN1, ELOVL5, FOXO3, USP32, GNA13, ENO1, KAT14, VPS37B, ZCCHC8, APEX2, ENTPD6, GUCY1A1, WASF2, UBE2R2, IGF2R, SEL1L3, NAA10, EIF4B, SMPDL3A,
TMED3, RGL2, STAG1, GGA1, TMEM250, MPI, EDIL3, PBX2, ANKIB1, EID1, DGKE, ZNF367, HERC2, ASXL1, MYO5A, KCNK3, COPS7B, SLITRK5, GSK3A, RAD23B, CAPN2, HP1BP3, PRKACB, GATAD2A, USP54,
GCLM, IGF1R, TLE5, RBM17, GPHN, CASC3, GLYR1, GFM1, SPAG5, PARP8, HOXA7, MTG2, TDP2, CPT1C, USP20, ELFN1, ABLIM1, TMEM248, RNASEH1, HIF1AN, GALNT12, TOMM70, HDLBP, MORC2, IARS2,
HEXA, STIMATE, LPCAT1, EPS8, QKI, PROM2, ATAD1, LY6E, NUP188, MBNL1, TRAF6, AKT3, PDE7B, EPB41L1, COPB1, NHERF1, DDX46, MMP15, NRP1, ZDHHC21, ATP5F1A, ACSL1, RTN3, PHF12, FEM1B
